Organism: Mus musculus
Source: miEAA, miRTarBase mature

microRNAs (6):
mmu-miR-149-5p, mmu-miR-24-3p, mmu-miR-324-3p, mmu-miR-541-5p, mmu-miR-7b-5p, mmu-miR-9-5p

microRNA set: Nedd4
